PD090124
Homo sapiens, Probes & Drugs

Targets (4):
- HTR1A (5-hydroxytryptamine receptor 1A): biochemical pActivity 6.06
- DRD3 (dopamine receptor D3): cellular pActivity 9.27
- DRD2 (dopamine receptor D2): biochemical pActivity 6.07
- KCNH2 (potassium voltage-gated channel subfamily H member 2): cellular pActivity 6.41
